Organism: Danio rerio
Source: Alliance of Genome Resources disease annotations
Evidence codes: IEA electronic annotation

Associated genes (1):
- pde6gb (phosphodiesterase 6G, cGMP-specific, rod, gamma, paralog b): implicated via orthology, IEA based on PDE6G (Hsa)

Disease: retinitis pigmentosa 57
A retinitis pigmentosa that has material basis in mutation in the PDE6G gene on chromosome 17q25.3.
Identifier: DOID:0110407
Synonyms: PDE6G-RELATED DISORDERS; PDE6G retinitis pigmentosa; RP57
Parent terms: is a autosomal recessive disease; is a retinitis pigmentosa
